increased mammary adenocarcinoma incidence
Mus musculus, Mouse Genome Informatics, Mammalian Phenotype annotations of single-gene genotypes

higher than normal incidence of malignant tumors of the mammary gland

Identifier: MP:0001883
Parent terms: is a increased adenocarcinoma incidence; is a increased mammary gland tumor incidence
Child terms with annotated genes: increased mammary adenoacanthoma incidence (2)

Genes whose perturbation gives this phenotype (21):
- Actb (actin, beta): Actb<tm1(PyVT)Arge>/Actb<+> PMID:14661057
- Apc (APC, WNT signaling pathway regulator): Apc<tm1Cip>/Apc<+> PMID:15502862; Apc<Min>/Apc<+> PMID:15502862; Apc<tm1Hsa>/Apc<+> PMID:10783317; 2 more
- Bap1 (Brca1 associated protein 1): Bap1<em1Test>/Bap1<+> PMID:26896281; Bap1<em2Test>/Bap1<+> PMID:26896281; Bap1<em3Test>/Bap1<+> PMID:26896281
- Dkc1 (dyskeratosis congenita 1, dyskerin): Dkc1<tm1Ppp>/Y PMID:12522253
- Fzr1 (fizzy and cell division cycle 20 related 1): Fzr1<tm1.1Mama>/Fzr1<+> PMID:18552834
- Gpx7 (glutathione peroxidase 7): Gpx7<tm1Whle>/Gpx7<tm1Whle> PMID:23123197
- Hprt1 (hypoxanthine phosphoribosyltransferase 1): Hprt1<tm1(CUX1)Anep>/Hprt1<+> PMID:19738070; Hprt1<tm2(CUX1)Anep>/Hprt1<+> PMID:19738070
- Hras (Hras proto-oncogene, GTPase): Hras<tm2Xbr>/Hras<tm2Xbr> PMID:18483625
- Mcm4 (minichromosome maintenance complex component 4): Mcm4<chaos3>/Mcm4<chaos3> PMID:17143284
- Mdm2 (MDM2 proto-oncogene): Mdm2<tm3.1Glo>/Mdm2<tm3.1Glo> PMID:20832750
- Met (met proto-oncogene, receptor tyrosine kinase): Met<tm4Gvw>/Met<+> PMID:19567831
- Nbn (nibrin): Nbn<tm1Zqw>/Nbn<+> PMID:14612522
- Prdx1 (peroxiredoxin 1): Prdx1<tm1Rave>/Prdx1<tm1Rave> PMID:12891360; Prdx1<tm1Rave>/Prdx1<+> PMID:12891360
- Pten (phosphatase and tensin homolog): Pten<tm1Mak>/Pten<+> PMID:10910075; Pten<tm1.1Hwu>/Pten<+> PMID:16818619
- Rint1 (RAD50 interactor 1): Rint1<tm1Whl>/Rint1<+> PMID:17470549
- Rnf8 (ring finger protein 8): Rnf8<Gt(RRR260)Byg>/Rnf8<Gt(RRR260)Byg> PMID:20385750; Rnf8<Gt(AS0574)Wtsi>/Rnf8<Gt(AS0574)Wtsi> PMID:20385750
- S100a4 (S100 calcium binding protein A4): S100a4<tm1Amba>/S100a4<tm1Amba> PMID:15116098
- Smarca4 (SWI/SNF related, matrix associated, actin dependent regulator of chromatin, subfamily a, member 4): Smarca4<tm1Mag>/Smarca4<+> PMID:17637742
- Stat1 (signal transducer and activator of transcription 1): Stat1<tm1Rds>/Stat1<tm1Rds> PMID:22264274; Stat1<tm1Dlv>/Stat1<tm1Dlv> PMID:22264274
- Trim62 (tripartite motif-containing 62): Trim62<tm1Akil>/Trim62<tm1Akil> PMID:23838884; Trim62<tm1Akil>/Trim62<+> PMID:23838884
- Trp53 (transformation related protein 53): Trp53<tm1Tyj>/Trp53<+> PMID:11696456; Trp53<tm3.1Tyj>/Trp53<+> PMID:17510390

Further genes annotated to more specific terms (1):
- Tcf7 (transcription factor 7, T cell specific)
